Organism: Escherichia coli K-12 MG1655
Source: iModulonDB, dataset modulome
Method: independent component analysis of an RNA expression compendium
Expression variance explained: 0.22%

Member genes:
- ycgZ (b1164): putative two-component system connector protein YcgZ [Function unknown]
- ymgA (b1165): putative two-component system connector protein YmgA [Function unknown]
- ariR (b1166): regulator of acid resistance, influenced by indole [Transcription]
- ymgC (b1167): protein YmgC

iModulon: Biofilm iModulon
Regulator: RpoS+ppGpp+BluR+MarA
Function: Biofilm formation, acid resistance, cold shock response
Category: Extracellular Structures
Overlap with the known regulon: precision 100%, recall 100%
